Organism: Candida albicans SC5314
Source: Gene Ontology annotations
Aspect: biological process
Evidence codes: IEA electronic annotation

Genes annotated directly (3):
- FLC2 (flavin adenine dinucleotide transporter): acts upstream of or within, IEA
- PKC1 (protein kinase C): acts upstream of or within, IEA
- SAC7 (Sac7p): acts upstream of or within, IEA

Further genes annotated to more specific terms (2):
- ROM2 (Rho family guanine nucleotide exchange factor)
- RHO1 (Rho family GTPase)

GO term: regulation of cell wall (1->3)-beta-D-glucan biosynthetic process
Any process that modulates the rate, frequency, or extent of the chemical reactions and pathways resulting in the formation of (1->3)-beta-D-glucans, compounds composed of glucose residues linked by (1->3)-beta-D-glucosidic bonds, found in the walls of cells.
Identifier: GO:0090334
Parent terms: is a regulation of cell wall macromolecule metabolic process; is a regulation of (1->3)-beta-D-glucan biosynthetic process; is a regulation of cell wall organization or biogenesis
Regulates: regulates cell wall (1->3)-beta-D-glucan biosynthetic process
Child terms with annotated genes: regulation of ascospore wall (1->3)-beta-D-glucan biosynthetic process (2)
